L-phenylalanine catabolic process
Dictyostelium discoideum, Gene Ontology annotations

The chemical reactions and pathways resulting in the breakdown of L-phenylalanine.

Identifier: GO:0006559
Synonyms: L-phenylalanine breakdown; L-phenylalanine catabolism; L-phenylalanine degradation
Parent terms: is a amino acid catabolic process; is a aromatic amino acid catabolic process; is a proteinogenic amino acid catabolic process
Aspect: biological process
Evidence codes: IBA biological aspect of ancestor; IDA direct assay; IEA electronic annotation

Genes annotated directly (6):
- fah (fumarylacetoacetate hydrolase): involved in, IBA; IEA
- hgd (homogentisate 1,2-dioxygenase): involved in, IEA; IBA
- mai (maleylacetoacetate isomerase): involved in, IBA; IEA
- pah (phenylalanine 4-monooxygenase): involved in, IDA PMID:18835579; IEA
- tat (tyrosine aminotransferase): involved in, IBA; IEA
- hpd (4-hydroxyphenylpyruvate dioxygenase): involved in, IEA
